# sclera

Organism: Danio rerio
Source: Alliance of Genome Resources curated wild-type expression
Aspect: zebrafish anatomy

Multi-tissue structure that composes the opaque fibrous outer layer of the eye.

Genes expressed here (1):
- lum (lumican): (Larval:Protruding-mouth, RNA in situ) PMID:33691248; (Adult, immunohistochemistry) PMID:20551313; 3 more

Identifier: ZFA:0005563
Parent terms: is a anatomical entity; is a multi-tissue structure; part of eye
